Organism: Mus musculus
Source: Enrichr library MGI Mammalian Phenotype Level 4 2024
Set type: genes associated with a phenotype
Resource: http://www.informatics.jax.org/

Genes (17):
Chd7, Cln8, Dst, Egr2, Erbb2, Fbln1, Grb2, Hoxa1, Hoxa2, Tbx1, Megf8, Nkx2-9, Nrg1, Phox2b, Plxna4, Sema3a, Slc5a3

Gene list: Abnormal Vagus Nerve Morphology MP:0001074
